Organism: Homo sapiens
Source: DisGeNET, all sources
Class: Finding

Score 0.1 to 0.3 (24):
AR DCC DUSP6 FGF8 FGFR1 ANOS1 NDP SOX10 TACR3 HESX1 FGF17 HS6ST1 SEMA3A FLRT3 NSMF IL17RD CHD7 WDR11 PROK2 SPRY4 KISS1R PROKR2 CCDC141 FEZF1

Disease: Erectile abnormalities
UMLS: C4022003
